Disease: intellectual developmental disorder with short stature and behavioral abnormalities
Species: Caenorhabditis elegans
Database: Alliance of Genome Resources disease annotations
Description: A syndrome characterized by intellectual disability, global developmental delay, short stature, aphasia, and hypotonia that has material basis in homozygous or compound heterozygous mutation in the IQSEC1 gene on chromosome 3p25.2-p25.1.
Identifier: DOID:0111674
Synonyms: IDDSSBA
Parent terms: is a autosomal recessive disease; is a intellectual disability; is a syndrome; is a Dwarfism
Evidence codes: IEA electronic annotation

Associated genes (1):
- bris-1 (SEC7 domain-containing protein): implicated via orthology, IEA based on IQSEC1 (Hsa), Iqsec (Dme)
